GO term: phosphatidylethanolamine floppase activity
Species: Rattus norvegicus
Database: Gene Ontology annotations
Description: Catalysis of the movement of phosphatidylethanolamine from the cytosolic to the exoplasmic leaflet of a membrane, using energy from the hydrolysis of ATP.
Identifier: GO:0140341
Synonyms: phosphatidylethanolamine floppase activity (cytosolic to exoplasmic leaflet)
Parent terms: is a floppase activity
Aspect: molecular function
Evidence codes: ISO sequence orthology

Genes annotated directly (1):
- Abcb1a (ATP binding cassette subfamily B member 1A): enables, ISO
